Relations of Homo sapiens CHD1L in curated interaction databases, through Pathway Commons

CHD1L interacts with API5 (BioGRID) [PMID 19661379]; APLF (IntAct/BioGRID) [PMID 19661379, 23926104, 26186194, 28514442, 33961781]; ART3 (BioGRID) [PMID 26186194, 33961781]; BAALC (BioGRID) [PMID 26050649]; BRD4 (BioGRID) [PMID 32416067]; BTF3 (BioGRID) [PMID 33644029]; BTRC (BioGRID) [PMID 37689310]; CBX1 (BioGRID) [PMID 19661379]; CBX3 (BioGRID) [PMID 19661379]; CBX5 (BioGRID) [PMID 19661379]; CCL22 (IntAct/BioGRID) [PMID 28514442, 33961781]; CCNF (BioGRID) [PMID 36114006]; CDC5L (IntAct/BioGRID) [PMID 20467437]; CHFR (BioGRID) [PMID 31322269]; CIAO1 (BioGRID) [PMID 23891004, 37689310]; CLEC16A (BioGRID) [PMID 36538041]; CTCF (IntAct/BioGRID) [PMID 24725430]; EEF1AKMT3 (BioGRID) [PMID 33961781]; EGLN3 (BioGRID) [PMID 26972000]; EIF4A1 (BioGRID) [PMID 19661379]; ESR2 (BioGRID) [PMID 29509190]; FAM174A (BioGRID) [PMID 33961781]; FAS (IntAct/BioGRID) [PMID 26186194, 28514442, 33961781]; FOXB1 (IntAct/BioGRID) [PMID 25609649]; FOXL1 (IntAct/BioGRID) [PMID 25609649].
CHD1L interacts with FOXP1 (IntAct/BioGRID) [PMID 25609649]; GALNT10 (BioGRID) [PMID 33961781]; GLMP (IntAct/BioGRID) [PMID 28514442, 33961781]; GMDS (BioGRID) [PMID 33961781]; GPR17 (BioGRID) [PMID 33961781]; H2AC11 (BioGRID) [PMID 33961781]; H2AC13 (BioGRID) [PMID 33961781]; H2AC15 (BioGRID) [PMID 33961781]; H2AC16 (BioGRID) [PMID 33961781]; H2AC17 (BioGRID) [PMID 33961781]; H2AC18 (IntAct/DIP/BioGRID) [PMID 19666485]; H2AC19 (IntAct/DIP/BioGRID) [PMID 19666485]; H2AC25 (IntAct/DIP/BioGRID) [PMID 19666485]; H2AX (IntAct/DIP/BioGRID) [PMID 19666485, 28514442, 33961781]; H2AZ1 (IntAct/DIP/BioGRID) [PMID 19666485]; H2BC1 (BioGRID) [PMID 26186194]; H2BC10 (IntAct/BioGRID) [PMID 25281560]; H2BC12 (IntAct/DIP/BioGRID) [PMID 19666485]; H2BC21 (BioGRID) [PMID 23926104, 35271311]; H2BC3 (IntAct/DIP/BioGRID) [PMID 19666485]; H2BC4 (IntAct/BioGRID) [PMID 25281560]; H2BC6 (IntAct/BioGRID) [PMID 25281560]; H2BC7 (IntAct/BioGRID) [PMID 25281560]; H2BC8 (IntAct/BioGRID) [PMID 25281560]; H3-3A (IntAct/DIP/BioGRID) [PMID 19666485, 36089195].
CHD1L interacts with H3-3B (IntAct/DIP/BioGRID) [PMID 19666485, 36089195]; H3C1 (BioGRID) [PMID 36089195]; H3C10 (BioGRID) [PMID 36089195]; H3C11 (BioGRID) [PMID 36089195]; H3C12 (BioGRID) [PMID 36089195]; H3C2 (BioGRID) [PMID 36089195]; H3C3 (BioGRID) [PMID 36089195]; H3C4 (BioGRID) [PMID 36089195]; H3C6 (BioGRID) [PMID 36089195]; H3C7 (BioGRID) [PMID 36089195]; H3C8 (BioGRID) [PMID 36089195]; H3P16 (BioGRID) [PMID 19666485]; H4C1 (BioGRID) [PMID 30804502]; H4C11 (BioGRID) [PMID 30804502]; H4C12 (BioGRID) [PMID 30804502]; H4C13 (BioGRID) [PMID 30804502]; H4C14 (BioGRID) [PMID 30804502]; H4C15 (BioGRID) [PMID 30804502]; H4C16 (BioGRID) [PMID 30804502]; H4C2 (BioGRID) [PMID 30804502]; H4C3 (BioGRID) [PMID 30804502]; H4C4 (BioGRID) [PMID 30804502]; H4C5 (BioGRID) [PMID 30804502]; H4C6 (BioGRID) [PMID 30804502]; H4C8 (BioGRID) [PMID 30804502].
CHD1L interacts with H4C9 (BioGRID) [PMID 30804502]; HDLBP (BioGRID) [PMID 36244648]; HIF1AN (BioGRID) [PMID 26972000]; HLTF (IntAct/BioGRID) [PMID 28514442, 33961781]; HNF4A (BIND) [PMID 14988562]; HNRNPL (BioGRID) [PMID 28611215]; HSPA8 (IntAct/BioGRID) [PMID 28514442, 33961781]; ID1 (IntAct/BioGRID) [PMID 26496610]; INSYN2A (IntAct/BioGRID) [PMID 28514442, 33961781]; KIR2DS2 (BioGRID) [PMID 26186194]; KLK11 (BioGRID) [PMID 26186194]; KLK5 (BioGRID) [PMID 26186194]; KLRC1 (BioGRID) [PMID 33961781]; LAMP2 (IntAct/BioGRID) [PMID 28514442, 33961781]; LRRK2 (IntAct/BioGRID) [PMID 26496610, 31046837]; MAX (BIND) [PMID 12808131]; MYC (BIND/BioGRID) [PMID 12808131, 29467282]; NDUFA4 (BioGRID) [PMID 33961781]; NEIL1 (BioGRID) [PMID 33961781]; NR2C2 (BioGRID) [PMID 30463901]; NR4A1 (BioGRID) [PMID 21988832]; NT5E (BioGRID) [PMID 26186194]; NTRK1 (BioGRID) [PMID 25921289]; NUDCD1 (IntAct) [PMID 29021621]; PARP1 (IntAct/DIP/BioGRID) [PMID 19661379, 19666485, 22146311, 23926104, 28514442, 33053171 and 2 more].
CHD1L interacts with PARP2 (IntAct/DIP/BioGRID) [PMID 19666485, 28514442, 33961781]; PAX5 (BioGRID) [PMID 25609649]; PLEKHA4 (BioGRID) [PMID 31091453]; PLK1 (IntAct/BioGRID) [PMID 26496610]; PRKDC (IntAct/DIP/BioGRID) [PMID 19661379, 19666485]; PRKN (BioGRID) [PMID 35509820]; RAF1 (BioGRID) [PMID 36244648]; RETREG2 (IntAct/BioGRID) [PMID 26496610]; RFC2 (BioGRID) [PMID 19661379]; RNF146 (IntAct/BioGRID) [PMID 21799911, 26186194, 28514442, 33961781]; RNF166 (IntAct/BioGRID) [PMID 26186194, 28514442, 33961781]; RPA1 (BioGRID) [PMID 19661379]; RPA2 (IntAct/DIP/BioGRID) [PMID 19661379, 19666485]; RPA3 (IntAct/DIP/BioGRID) [PMID 19666485]; SCYL1 (BioGRID) [PMID 21988832]; SDC2 (BioGRID) [PMID 33961781]; SGO1 (IntAct/BioGRID) [PMID 26496610]; SHLD2 (BioGRID) [PMID 30154076]; SNW1 (IntAct/BioGRID) [PMID 20467437]; SRPK2 (BioGRID) [PMID 26167880]; SSRP1 (IntAct/BioGRID) [PMID 28514442]; SUPT16H (IntAct/DIP/BioGRID) [PMID 19666485, 28514442, 33961781]; TAF1 (BIND) [PMID 12808131]; TEAD2 (IntAct/BioGRID) [PMID 25609649]; TGOLN2 (BioGRID) [PMID 26186194].
CHD1L interacts with TIPARP (BioGRID) [PMID 35439318]; TNKS (IntAct/BioGRID) [PMID 28514442, 33961781]; TNKS2 (IntAct/BioGRID) [PMID 28514442, 33961781]; TRIM33 (BioGRID) [PMID 23926104, 33053171]; TRIM67 (BioGRID) [PMID 36215168]; UBE2O (IntAct) [PMID 19549727]; XPC (IntAct/BioGRID) [PMID 28514442, 33961781]; XRCC1 (IntAct/BioGRID) [PMID 19661379, 28514442, 33053171, 33961781]; XRCC5 (IntAct/DIP/BioGRID) [PMID 19661379, 19666485]; XRCC6 (IntAct/DIP/BioGRID) [PMID 19661379, 19666485, 23926104, 28514442].